Organism: Rattus norvegicus
Source: Rat Genome Database Pathway Ontology annotations
Evidence codes: IEA electronic annotation; ISO sequence orthology; ISS sequence or structural similarity

Genes annotated directly (17):
- Xrcc3 (X-ray repair cross complementing 3): ISO PMID:20690856
- Blm (BLM RecQ like helicase): ISO PMID:20690856
- Rad50 (RAD50 double strand break repair protein): IEA from KEGG; ISO PMID:20690856; ISS PMID:16498454
- Atm (ATM serine/threonine kinase): ISO PMID:16498454
- Nbn (nibrin): IEA from KEGG; ISO PMID:20690856; ISS PMID:16498454
- Rbbp8 (RB binding protein 8, endonuclease): ISO PMID:24326623
- Rad51d (RAD51 paralog D): ISO PMID:20690856
- Rad51 (RAD51 recombinase): IEA from KEGG; ISO PMID:20690856
- Brca1 (BRCA1, DNA repair associated): ISO PMID:24326623; ISS PMID:16498454
- Mre11 (MRE11 double strand break repair nuclease): IEA from KEGG; ISO PMID:20690856; ISS PMID:16498454
- Exo1 (exonuclease 1): ISO PMID:20690856
- Rad51b (RAD51 paralog B): ISO PMID:20690856
- Rad51c (RAD51 paralog C): IEA from KEGG; ISO PMID:20690856
- Rad54b (RAD54 homolog B): IEA from KEGG; ISO PMID:20690856
- Dna2 (DNA replication helicase/nuclease 2): ISO PMID:20690856
- Xrcc2 (X-ray repair cross complementing 2): IEA from KEGG; ISO PMID:20690856
- Brca2 (BRCA2, DNA repair associated): IEA from KEGG; ISO PMID:20690856

Genes annotated directly: IEA from KEGG (15):
Pold4 Mus81 Sem1 Rpa2 Pold2 Top3a Pold3 Eme1 Rpa3 Top3b Rpa1 Ssbp1 Pold1 Rad52 Rad54l

Pathway: homologous recombination pathway of double-strand break repair
A specific pathway for repair of double-strand breaks. It is involved in repair of breaks induced by damaging agents or generated during meiotic recombination.
Identifier: PW:0000202
Synonyms: HR pathway of double-strand break repair
Parent terms: is a double-strand DNA repair pathway
